Organism: Homo sapiens
Source: ChEA3 tissue library, breast
Content: genes co-expressed with the factor in samples of this tissue

Co-expressed genes (300):
TAAR6, RP11-408E5.6, RP11-3L10.3, CTC-479C5.6, AC018717.2, RP11-679I18.4, RP11-137P24.5, IHH, CFAP144P2, RP11-419L9.1, RP11-97O12.3, RP11-173E2.1, OR4C1P, FAM25EP, RP11-405F3.2, ATP6V0E1P2, OR8A2P, RPSAP57, HNRNPA1P20, KHDC1P1, MBD3L4, MTND4LP24, HDGFL1, ZNF861P, XTBD1P2,
OR10C1, FBLL1, RP11-49K24.5, LYZL1, A3GALT2, MTCO1P35, HNRNPA1P35, PSMC1P4, MLNR, OR6D1P, RPS3P7, UGT1A2P, OR5AU1, CEACAMP6, OR10AD1, GSX2, PRAMEF8, OR7E66P, FAM90A11, RP11-941H19.1, HES3, HNRNPA1P2, FAM181A, OR5P3, RP11-710E1.1,
GSTA10P, PROP1, RBAK-RBAKDN, OR7E104P, AC023908.1, SLC25A45, BHLHA9, RP11-18B16.1, MAGEB18, PNMA6A, GDF6, MBD3L3, SMPD4P2, UCN3, LONRF2P2, RP4-631H13.5, SLC32A1, CRTC2, OR10R3P, GPX5, ZIC3, ZNHIT1P1, INO80B, OR6C1, PRSS3P3,
RPL5P7, RP1-292L20.2, SHISA6, OR4C49P, ADAM20P3, XXBAC-B33L19.15, AE000658.25, HNRNPA3P7, NUTF2P8, OR7E83P, OR8A3P, RP11-790I12.6, OR1N2, IQCC, CDK7P1, RP11-107G24.3, CH17-184J24.1, AC007394.3, RP3-465N24.5, RP11-812D23.1, KIF5A, OR56A3, TRBV12-3, RPL12P10, RP11-53I6.1,
CRIPTOP5, OR2L5, U40455.1, OR6E1P, RP11-693J15.3, RP11-64K12.1, HNRNPA1P4, VDR, HNRNPA1P51, DUS2, RP11-22C11.1, LIN9, MRGPRE, HHATL, SYNDIG1, RP11-10G12.2, OR5M2P, RP11-851M3.1, NACAP7, TRIM62, SPATA31A1, KRT8P43, OR7E41P, RP11-5A11.1, RP11-565J7.1,
RP11-19N8.2, OR4A1P, CTRB1, NXF3, RBM22P6, RP11-500M8.6, PRAMEF22, RP11-158I3.1, OR8B9P, SLC6A13, CRNN, CYP11B1, SPCS2P3, MTND1P28, PRAMEF6, RP11-568J23.1, OR52M1, GUSBP4, MIA-RAB4B, ATP2A3, IFNA7, GIT2, MYH7B, IGKV1OR-2, RP11-411B10.8,
CTD-2224J9.8, FKBP4P6, CTB-88F18.2, HNRNPLP1, TGIF2P1, DNM1P31, C6orf47, AC011406.2, RPRML, GNB3, RP11-163O19.8, SYNDIG1L, AP000361.2, AC006483.5, MTND2P14, GAPDHP26, RP11-288K12.1, RPSAP14, TPO, GPR31, MSANTD2P1, HOXA2, RP5-994D16.12, RPSAP2, RP11-388K12.3,
TLR12P, CACNG7, SNX6P1, CACNG2, C8G, LRFN2, PPP1R14D, TMEM178A, USP17L13, PRAMEF18, BNIP3P39, ADORA3, U82695.5, MTND5P15, AC004159.1, ST8SIA3, MUS81, SPATA31A3, TMEM222, RP11-89K11.1, HLA-H, SUMO2P14, ATXN7L3, TUBBP1, SPEG,
RNASE9, EID2B, TUBB8P4, B3GAT2, AP000357.4, THAP12P9, FAM32BP, TEKT2, SNAP91, SPMIP3, PRAMEF5, FAM90A26, ZNF589, NPHS1, SDR9C7, GZMH, SSTR3, IGKV1OR9-2, GGTLC2, ZXDA, ARK2C, HOXA9, PSMD4P1, TRBV7-9, SNAP23P1,
GLS2, FTLP1, RP11-289K10.1, NOXRED1, PPP1R17, OR7C1, DCAF12L2, IGKV3D-31, ZNF750, MTND4P5, SLC45A4, TNRC18P3, MESP2, ACTR3BP3, RP11-190C22.1, GTPBP1, RPL9P25, TSLIG2, NUS1P1, GAREM2, SIAH1, DNM1P30, VN1R96P, RP11-140L24.3, ZIC4,
KRT32, UROD, PPIAP33, RPS15AP40, RP11-403I13.4, CDIPT, UBOX5, RP11-163O19.11, RP11-536P16.5, CH507-154B10.3, CTD-2102P23.1, FGF17, PHEX, AC098826.4, CH17-13I23.3, NHERF4, STAR, C1QTNF2, USP24P1, GALNT8, RP11-22N12.2, PPIAP3, TUBBP9, SALL4P6, KERA,
RARB, SMIM43, OR4K3, RPL23AP76, TRBV26OR9-2, RP11-69H7.2, KLHL10, AKR1C6P, PRAMEF27, GML, ARL4AP2, AQP6, RP11-346I3.2, KLHL32, GRK5, RPL13AP23, SCGB2B2, KRTAP4-9, SPAG11B, ZXDB, RP11-298C3.2, GUSBP12, ZNF23, AC023491.2, ACTR3BP4

Transcription factor: PITX2 (paired like homeodomain 2)
